GO term: regulation of exit from mitosis
Species: Danio rerio
Database: Gene Ontology annotations
Description: Any process involved in the progression from anaphase/telophase to G1 that is associated with a conversion from high to low mitotic CDK activity.
Identifier: GO:0007096
Parent terms: is a regulation of mitotic cell cycle phase transition
Regulates: regulates exit from mitosis
Child terms with annotated genes: negative regulation of exit from mitosis (1)
Aspect: biological process
Evidence codes: IBA biological aspect of ancestor; IEA electronic annotation; IMP mutant phenotype

Genes annotated directly (5):
- cdc14ab (cell division cycle 14Ab): involved in, IBA
- cdc14b (cell division cycle 14B): involved in, IBA
- gnl3 (G protein nucleolar 3): acts upstream of or within, IMP PMID:21565180
- mad2l1bp (MAD2L1 binding protein): involved in, IEA
- swap70b (switching B cell complex subunit SWAP70b): acts upstream of or within, IMP PMID:21875669

Further genes annotated to more specific terms (1):
- ttk (ttk protein kinase)
